Gene list: phosphatidylcholine biosynthetic process (GO:0006656)
Species: Caenorhabditis elegans
Database: WormEnrichr library GO Biological Process AutoRIF Predicted zscore
Set type: genes predicted for the term from their co-expression with genes already linked to it

Genes (200):
aagr-1 aagr-2 abt-4 acds-10 ace-2 acl-12 acl-7 acs-17 acs-5 acy-4 adah-1 ads-1 adt-2 alh-8 ampd-1 asm-2 asp-5 azin-1 B0303.11 bar-1 bcat-1 bgal-2 brp-1 C05D2.8 C18B2.5
C31H5.6 C34F6.10 C44H9.5 C49A9.6 cah-3 camt-1 catp-7 ceh-18 cest-26 cest-32 clec-1 clh-1 clp-4 cpna-1 crim-1 ctl-2 cyp-33C7 dapk-1 dct-6 del-6 dlk-1 dnbp-1 drh-2 egl-10 egl-4
egl-44 egl-8 F07A11.4 F28C1.3 F32B5.6 F37C4.5 F40F8.5 F41C3.2 F42G2.2 F44A2.3 F46G10.2 F46H5.7 F47G3.1 F55H12.3 fard-1 fat-2 fat-6 fdgt-1 fshr-1 gba-1 gcp-2.1 gei-1 gem-1 ges-1 glt-1
gob-1 gon-2 gpd-2 gpd-3 gta-1 gtl-1 hif-1 hir-1 hpd-1 hpo-34 hrg-11.3 hsp-43 ifo-1 ipla-7 irg-7 itr-1 itx-1 ivns-1 K02D10.1 K02F3.2 K03A11.5 K07E3.4 K09E9.1 kcc-2 klf-1
klp-4 kola-2 kola-5 lec-5 lfe-2 lim-9 lin-18 M04C3.1 maph-1.1 math-26 math-3 mbl-1 mfsc-1 mop-25.1 mrp-1 msi-1 mxl-3 ncr-1 ncx-2 nep-2 nhr-14 nhr-27 nhr-45 nhr-5 nhx-4
nkb-1 nkb-3 npr-28 nrfl-1 par-1 pat-12 pbo-4 pcp-1 pde-6 pes-7 pfas-1 pgp-11 pgp-3 plc-1 plc-2 pmt-1 pod-2 ppm-2 ptr-13 ptr-21 ptr-24 ptr-8 R07E3.1 R08F11.1 R11F4.1
rege-1 rskn-2 saeg-1 scav-1 slc-17.6 slc-5A12 sma-10 sma-4 sma-9 smp-2 snf-3 spl-3 srdh-1 str-176 sulp-7 swt-1 T01E8.1 T02C5.1 T04B8.5 T10B5.7 T19D12.2 T19D12.6 T21C9.6 T28F3.8 tax-6
tbc-14 tep-1 tmem-135 tps-1 tps-2 tre-3 tre-4 tub-2 tyr-4 unk-1 vha-6 vhp-1 Y102A11A.3 Y43C5A.2 Y47G6A.5 Y51A2D.13 Y54F10AM.8 Y69H2.3 Y70G10A.3 Y73B6BL.31 zipt-2.1 ZK121.2 ZK1290.13 ZK470.2 zmp-4
